Organism: Homo sapiens
Source: DisGeNET, curated associations
Class: Disease or Syndrome

Associated genes (35):
- DNAAF3 (dynein axonemal assembly factor 3): score 0.73; CTD, ORPHANET; 1 papers
- DRC1 (dynein regulatory complex subunit 1): score 0.71; CTD, ORPHANET; 1 papers
- DNAI1 (dynein axonemal intermediate chain 1): score 0.56; CTD; 1 papers
- ODAD3 (outer dynein arm docking complex subunit 3): score 0.54; ORPHANET; 1 papers
- ODAD2 (outer dynein arm docking complex subunit 2): score 0.52; ORPHANET; 1 papers
- FOXJ1 (forkhead box J1): score 0.51; ORPHANET; 1 papers
- DNAAF4 (dynein axonemal assembly factor 4): score 0.50; CTD, ORPHANET; 1 papers
- CCDC40 (coiled-coil domain 40 molecular ruler complex subunit): score 0.34; CTD; 1 papers
- RSPH1 (radial spoke head component 1): score 0.34; ORPHANET; 1 papers
- DNAH9 (dynein axonemal heavy chain 9): score 0.33; ORPHANET; 2 papers
- DNAAF11 (dynein axonemal assembly factor 11): score 0.33; ORPHANET; 1 papers
- ZMYND10 (zinc finger MYND-type containing 10): score 0.33; ORPHANET; 2 papers
- ODAD1 (outer dynein arm docking complex subunit 1): score 0.33; ORPHANET; 2 papers
- DNAH1 (dynein axonemal heavy chain 1): score 0.32; ORPHANET; 1 papers
- CFAP300 (cilia and flagella associated protein 300): score 0.32; ORPHANET; 2 papers
- DRC2 (dynein regulatory complex subunit 2): score 0.32; ORPHANET; 1 papers
- DNAAF6 (dynein axonemal assembly factor 6): score 0.32; ORPHANET; 1 papers
- CFAP221 (cilia and flagella associated protein 221): score 0.32; ORPHANET; 1 papers
- DNAAF19 (dynein axonemal assembly factor 19): score 0.32; ORPHANET; 1 papers
- DRC4 (dynein regulatory complex subunit 4): score 0.31; ORPHANET; 1 papers
- RPGR (retinitis pigmentosa GTPase regulator): score 0.31; ORPHANET; 0 papers
- SPAG1 (sperm associated antigen 1): score 0.31; ORPHANET; 1 papers
- OFD1 (OFD1 centriole and centriolar satellite protein): score 0.31; ORPHANET; 0 papers
- STK36 (serine/threonine kinase 36): score 0.31; ORPHANET; 1 papers
- HYDIN (HYDIN axonemal central pair apparatus protein): score 0.31; ORPHANET; 1 papers
- DNAAF5 (dynein axonemal assembly factor 5): score 0.31; ORPHANET; 1 papers
- CFAP298 (cilia and flagella associated protein 298): score 0.31; ORPHANET; 1 papers
- SPEF2 (sperm flagellar and cilia associated 2): score 0.31; ORPHANET; 1 papers
- ODAD4 (outer dynein arm docking complex subunit 4): score 0.31; ORPHANET; 1 papers
- RSPH3 (radial spoke head 3): score 0.31; ORPHANET; 1 papers
- MCIDAS (multiciliate differentiation and DNA synthesis associated cell cycle protein): score 0.31; ORPHANET; 1 papers
- CCNO (cyclin O): score 0.30; ORPHANET; 2 papers
- LRRC56 (leucine rich repeat containing 56): score 0.30; ORPHANET; 1 papers
- GAS2L2 (growth arrest specific 2 like 2): score 0.30; ORPHANET; 1 papers
- DNAJB13 (DnaJ heat shock protein family (Hsp40) member B13): score 0.30; ORPHANET; 1 papers

Disease: Kartagener Syndrome
UMLS: C0022521
